Disease: in situ carcinoma
Species: Homo sapiens
Database: Rat Genome Database disease ontology annotations
Description: A carcinoma that is an early development defined by the absence of invasion of surrounding tissues.
Identifier: DOID:8719
Synonyms: Intraepithelial Carcinoma; Intraepithelial Neoplasm; Intraepithelial Neoplasms; Preinvasive Carcinoma
Parent terms: is a pre-malignant neoplasm; is a carcinoma
Child terms with annotated genes: oral cavity carcinoma in situ (1); adenocarcinoma in situ (1); prostate carcinoma in situ (51); breast carcinoma in situ (58); uterus carcinoma in situ (48)
Evidence codes: EXP inferred from experiment; IAGP association of genotype and phenotype; IDA direct assay; IEP expression pattern; ISO sequence orthology

Genes annotated directly (26):
- ACE (angiotensin I converting enzyme): ISO PMID:19880966
- AKT1 (AKT serine/threonine kinase 1): IEP PMID:16341149
- ALOX5 (arachidonate 5-lipoxygenase): IEP PMID:16024599
- ALPL (alkaline phosphatase, biomineralization associated): IEP PMID:10547581
- ANGPT1 (angiopoietin 1): ISO PMID:15459484
- CASP1 (caspase 1): IEP PMID:17375183
- CCNB1 (cyclin B1): IEP PMID:12610511
- CDKN2A (cyclin dependent kinase inhibitor 2A): IEP PMID:18234280
- CTNNB1 (catenin beta 1): IEP PMID:9496256
- ESR1 (estrogen receptor 1): IEP PMID:17924141
- ESR2 (estrogen receptor 2): IEP PMID:17924141
- IGF2R (insulin like growth factor 2 receptor): IAGP PMID:8649861
- IGFBP6 (insulin like growth factor binding protein 6): IEP PMID:15123780
- MKI67 (marker of proliferation Ki-67): IEP PMID:20350215
- PDGFRA (platelet derived growth factor receptor alpha): IEP PMID:8610136
- PDPN (podoplanin): IEP PMID:16736189
- POU5F1 (POU class 5 homeobox 1): IEP PMID:17996359
- PTEN (phosphatase and tensin homolog): IEP PMID:17349568
- PTGES (prostaglandin E synthase): IEP PMID:14499677; IEP PMID:14871981
- PTGS2 (prostaglandin-endoperoxide synthase 2): EXP from CTD PMID:10582676; IEP PMID:18617777; ISO PMID:17652141
- RB1 (RB transcriptional corepressor 1): IEP PMID:12754735
- RUNX3 (RUNX family transcription factor 3): IDA PMID:19763613
- SFN (stratifin): IEP PMID:11896620
- SFRP1 (secreted frizzled related protein 1): IEP PMID:15123780
- XRCC1 (X-ray repair cross complementing 1): ISO PMID:21530494
- ZNF354A (zinc finger protein 354A): IEP PMID:9788609

Further genes annotated to more specific terms (122):
ADAM9, AKR1C3, AMACR, ANG, ANXA1, APEX1, AR, AREG, ATM, AURKA, AURKB, BCL2, BIRC5, BNIP3, BRCA1, BRCA2, BTG2, CA9, CADM1, CARM1, CASP6, CCND1, CCND2, CCNE1, CCNG1,
CD274, CD46, CDH1, CDK4, CDKN1A, CDKN1B, CDKN2B, CREB3L4, CSF1R, CTNNA1, CYP19A1, DLG1, DNMT1, ERBB2, ERBB3, ERBB4, FANCF, FASLG, FGF6, FGF8, FGFR1, FGFR2, FLT1, FOSL1, FZD4,
GEN1, GSTP1, HDAC1, HDAC2, HDAC6, HIF1A, HLA-DRB1, HOXB13, IGF1, IGFBP3, IL1B, KLK10, KRAS, LDHB, LEF1, LRP1, LZTR1, MAP2K4, MAP2K6, MAP2K7, MGP, MIR21, MLH1, MMP2, MMP9,
MSH2, MSH6, MT2A, MYC, NBN, NOTCH4, NUF2, PAK2, PALB2, PDCD1, PGR, PHB1, PIM1, PRKCA, PRSS8, PTK2, RELA, RXRA, SDHA, SKP2, SLC2A1, SLC30A4, SMAD4, SOCS1, SOCS2,
SOCS3, SRC, SRSF1, ST14, STAT3, STAT5A, STK11, TERC, TERT, TFF1, THRB, TIMP2, TIMP4, TLR9, TOP2A, TOP2B, TP53, TP63, TP73, TYMP, VEGFA, XIAP
